USP4 (Homo sapiens): relations recorded in curated interaction databases

USP4 interacts with ADORA2A (IntAct) [PMID 16339847]; ADSL (IntAct/BioGRID) [PMID 19615732]; AKAP7 (IntAct/BioGRID) [PMID 19615732, 33961781]; AKT1 (BioGRID) [PMID 22706160]; ANXA7 (IntAct/BioGRID) [PMID 21900206]; ASS1 (BioGRID) [PMID 23022198]; ATP1B1 (BioGRID) [PMID 23022198]; ATP1B3 (BioGRID) [PMID 23022198]; ATP6V0D1 (IntAct/BioGRID) [PMID 28514442]; AURKA (BioGRID) [PMID 33669244]; BDKRB2 (IntAct/BioGRID) [PMID 28298427]; BFSP1 (BioGRID) [PMID 33961781]; BRAP (BioGRID) [PMID 23105109]; BSPRY (IntAct/BioGRID) [PMID 28514442, 33961781]; C6orf141 (IntAct/BioGRID) [PMID 28514442]; CABP1 (IntAct/BioGRID) [PMID 28514442, 33961781]; CDKN1A (IntAct/BioGRID) [PMID 21900206]; CDPF1 (BioGRID) [PMID 33961781]; CIAO2B (BioGRID) [PMID 23022198]; CT55 (IntAct/BioGRID) [PMID 26186194, 28514442, 33961781]; CTC1 (BioGRID) [PMID 33961781]; CTNNB1 (BioGRID) [PMID 26189775, 30323974]; CUL4A (BioGRID) [PMID 32235678]; CUL4B (IntAct/BioGRID) [PMID 21145461]; CYCS (BioGRID) [PMID 33961781].
USP4 interacts with DCP1A (IntAct/BioGRID) [PMID 19615732]; DCP1B (IntAct/BioGRID) [PMID 19615732, 33961781]; DDX6 (BioGRID) [PMID 33961781]; DLC1 (IntAct/BioGRID) [PMID 24412244]; DNPEP (BioGRID) [PMID 31219614]; E2F1 (BIND) [PMID 12808131]; EDC3 (IntAct/BioGRID) [PMID 19615732, 33961781]; EEF1AKMT3 (BioGRID) [PMID 33961781]; EIF4E2 (IntAct/BioGRID) [PMID 19615732]; ELMO1 (IntAct/BioGRID) [PMID 26186194, 28514442, 33961781]; ENSA (IntAct/BioGRID) [PMID 28514442]; EXOC1 (IntAct/BioGRID) [PMID 28514442, 33961781]; FAM110D (BioGRID) [PMID 33961781]; HAS2 (BioGRID) [PMID 28604766]; HDAC2 (BioGRID) [PMID 26411366, 30071870]; HES6 (BioGRID) [PMID 33961781]; HUWE1 (IntAct/BioGRID) [PMID 21522127]; IKBKB (BioGRID) [PMID 21331078]; INSR (BioGRID) [PMID 34603025]; INSYN2A (IntAct/BioGRID) [PMID 28514442, 33961781]; IRF4 (BioGRID) [PMID 28791349]; IRF8 (BioGRID) [PMID 28477415]; JUNB (IntAct/BioGRID) [PMID 28514442, 33961781]; KIF20A (BioGRID) [PMID 31586073]; KLF4 (BioGRID) [PMID 31748695].
USP4 interacts with LAMA5 (BioGRID) [PMID 23022198]; LARP7 (BioGRID) [PMID 35831314]; LGALS1 (BioGRID) [PMID 23022198]; LGALS7 (IntAct/BioGRID) [PMID 28514442, 33961781]; LGALS7B (IntAct/BioGRID) [PMID 28514442, 33961781]; LRRC27 (BioGRID) [PMID 33961781]; LSM2 (IntAct/BioGRID) [PMID 19615732]; LSM4 (IntAct/BioGRID) [PMID 19615732]; LSM6 (IntAct/BioGRID) [PMID 19615732]; LSM7 (IntAct/BioGRID) [PMID 19615732]; LSM8 (IntAct/BioGRID) [PMID 19615732]; MAP3K6 (IntAct/BioGRID) [PMID 28514442, 33961781]; MAP3K7 (BioGRID) [PMID 21331078, 32410369]; MAVS (BioGRID) [PMID 30410068]; MAX (BIND) [PMID 12808131]; MCCD1 (BioGRID) [PMID 33961781]; MEPCE (IntAct/BioGRID) [PMID 19615732, 33961781]; MIS18A (BioGRID) [PMID 33961781]; MRE11 (BioGRID) [PMID 26455393]; MYC (BIND) [PMID 12808131]; NLK (BioGRID) [PMID 20141612]; NOLC1 (HPRD) [PMID 11571651]; NPAS1 (BioGRID) [PMID 33961781]; NPC2 (BioGRID) [PMID 23022198]; NTRK1 (BioGRID) [PMID 25921289].
USP4 interacts with PADI6 (BioGRID) [PMID 33961781]; PCNA (BioGRID) [PMID 25404403]; PDK1 (BioGRID) [PMID 22347420]; PGM1 (BioGRID) [PMID 23022198]; PICK1 (BioGRID) [PMID 33961781]; PLA2G2A (BioGRID) [PMID 22118674]; PLEKHA4 (BioGRID) [PMID 31091453]; PLOD1 (BioGRID) [PMID 23022198]; PPIA (BioGRID) [PMID 23022198, 29396555]; PPIH (IntAct/BioGRID) [PMID 19615732]; PRNP (BioGRID) [PMID 36543142]; PRPF19 (BioGRID) [PMID 20595234]; PRPF3 (IntAct/BioGRID) [PMID 19615732, 20595234, 33961781]; PRPF31 (IntAct/BioGRID) [PMID 19615732]; PRPF4 (IntAct/BioGRID) [PMID 19615732, 33961781]; PRPS2 (BioGRID) [PMID 33961781]; PSAP (BioGRID) [PMID 23022198]; PSMA6 (BioGRID) [PMID 23022198]; PSMC5 (IntAct/BioGRID) [PMID 23022198, 28514442, 33961781]; PSMD11 (BioGRID) [PMID 23022198]; PTEN (BioGRID) [PMID 24270891]; PTP4A3 (BioGRID) [PMID 26669864]; PTPRO (BioGRID) [PMID 16339847]; QKI (BioGRID) [PMID 33961781]; RAB30 (IntAct/BioGRID) [PMID 28514442, 33961781].
USP4 interacts with RAD50 (BioGRID) [PMID 26455393]; RB1 (BioGRID/HPRD) [PMID 11571651, 11571652]; RBBP8 (BioGRID) [PMID 26387952, 26455393]; RBL1 (BioGRID/HPRD) [PMID 11571651]; RBL2 (BioGRID) [PMID 11571651]; RCC1 (IntAct/BioGRID) [PMID 21900206]; RHEB (BioGRID) [PMID 30514904]; RIGI (BioGRID) [PMID 23388719]; RIPK1 (IntAct/BioGRID) [PMID 21331078, 23313255]; RIPPLY2 (IntAct/BioGRID) [PMID 28514442]; RNF19B (IntAct/BioGRID) [PMID 28514442, 33961781]; RNPS1 (BioGRID) [PMID 27990632]; RORC (BioGRID) [PMID 25821221]; SART3 (BioGRID) [PMID 19615732, 20595234, 23022198, 27060135, 27990632, 28088760 and 2 more]; SFN (BioGRID) [PMID 22706160]; SLX1A (IntAct/BioGRID) [PMID 28514442, 33961781]; SLX1B (IntAct/BioGRID) [PMID 28514442, 33961781]; SMAD4 (BioGRID) [PMID 28468752]; SMN1 (IntAct/BioGRID) [PMID 21900206]; SMN2 (IntAct/BioGRID) [PMID 21900206]; SNAI1 (BioGRID) [PMID 35841383]; SNAP29 (BioGRID) [PMID 33961781]; SPDL1 (BioGRID) [PMID 30258100]; SRP9 (IntAct/BioGRID) [PMID 28514442]; STN1 (IntAct/BioGRID) [PMID 26186194, 28514442, 33961781].
USP4 interacts with SUPT20H (BioGRID) [PMID 32410369]; TAF1 (BIND) [PMID 12808131]; TCEAL1 (IntAct/BioGRID) [PMID 26186194, 28514442, 33961781]; TCEAL2 (BioGRID) [PMID 33961781]; TCEAL9 (BioGRID) [PMID 33961781]; TCF7L2 (BioGRID) [PMID 20141612]; TCP10L (IntAct/BioGRID) [PMID 28514442, 33961781]; TENT5A (IntAct/BioGRID) [PMID 28514442]; TESC (IntAct) [PMID 31413325]; TGFBR1 (BioGRID) [PMID 22706160, 30335615]; TK1 (IntAct/BioGRID) [PMID 21900206]; TNFRSF1A (BioGRID) [PMID 21331078]; TP53BP2 (IntAct/BioGRID/HPRD) [PMID 16169070]; TRAF2 (BioGRID) [PMID 22029577]; TRAF6 (BioGRID) [PMID 22029577, 22262844, 30194441]; TRIM21 (IntAct/BioGRID/HPRD) [PMID 11461834, 16403452, 16472766, 23105109]; TRIM54 (BioGRID) [PMID 22626734]; TRIM55 (BioGRID) [PMID 22626734]; TRIM63 (BioGRID) [PMID 22626734]; TRIM67 (BioGRID) [PMID 36215168]; TRMT1 (IntAct/BioGRID) [PMID 28514442]; TRPS1 (BioGRID) [PMID 30071870]; TUT1 (IntAct/BioGRID) [PMID 19615732, 33961781]; TWIST1 (BioGRID) [PMID 32549341]; UBC (BioGRID) [PMID 16196087, 20595234, 22195557, 25404403, 29576527, 30150323 and 2 more].
USP4 interacts with UBXN6 (BioGRID) [PMID 33961781]; USP1 (IntAct/BioGRID) [PMID 19615732]; USP11 (IntAct/BioGRID) [PMID 19615732, 22706160, 33567341, 33961781]; USP15 (BioGRID) [PMID 22626734, 22706160, 28088760, 29299163, 33378683, 33961781]; USP19 (BioGRID) [PMID 22706160]; USP21 (BioGRID) [PMID 22626734]; USP28 (BioGRID) [PMID 22626734]; USP32 (BioGRID) [PMID 19615732]; VDR (BioGRID) [PMID 33961781]; VIRMA (BioGRID) [PMID 29507755]; YWHAH (BioGRID) [PMID 22706160]; ZFYVE1 (BioGRID) [PMID 33499712].